GeneRIF Biological Term Annotations
Organism: Homo sapiens
Source: Harmonizome
Statements describing functions of genes distilled from biomedical publications

ABCC9, KCNJ8, NFKB1 (kir61sur2b)
TACSTD2, TP63 (reagentinduced)
CEACAM1, CEACAM6, CEACAM8 (ceacam8; carcinoembryonic antigen-related cell adhesion molecule 8.  (NCBI Entrez Gene Database, 1088))
PLIN2, PLIN3 (acidbound)
E2F3, EZH2, MIR200C (ezh2mir200ce2f3)
BAX, BCL2, CASP3, CDH1, TP53 (apoptosisregulating)
OCA2, SLC45A2, TYR (r52i)
PLAU, PLG (staphylokinase)
PTGS1, PTGS2 (y504f)
ARHGEF2, IL6, TNF (il6tnfalpha)
ABCB1, CD28 (cynarin)
APP, PSEN1 (gammasite)
NOS3, ZDHHC5, ZDHHC6, ZDHHC8 (asphishiscys)
DHX15, PINX1 (prp43p)
ABCB1, CTNNB1, FZD1, WNT2, WNT3, WNT4 (fzd1mediated)
NCSTN, OCIAD1, OCIAD2 (ociad2; OCIA domain containing 2.  (NCBI Entrez Gene Database, 132299))
KIT, PDGFRA (ckitpdgfra)
MTOR, RPTOR (raptormtorc1)
ERVFRD-1, ERVW-1 (nonspliced)
CCNE1, RSF1, TP53 (rsfcyclin)
ARRB1, ARRB2, MAP3K5 (hydroegn)
APOE, LIPC (lipemic)
AURKA, BMI1 (bmi1aurka)
DRD2, DRD4 (d2rd42r)
CMTM1, CMTM2 (cklfsf2)
BRCA2, CDK2, LATS1, RASSF1 (latscdk2)
CCL5, CCR5, MMP9 (ccl5ccr5)
IL6, TNF (lonelier)
SCLT1, TBC1D32 (tbc1d32)
CLASP1, CLASP2, SLAIN1 (epiblast; The upper layer of the bilaminar embryonic disc present during the second week of a blastula that gives rise to the ectoderm after gastrulation. (BRENDA Tissue and Enzyme Source Ontology, BTO_0004593))
